Organism: Homo sapiens
Source: DISEASES (Jensen lab), knowledge channel; confidence from 1 to 5

Genes annotated directly (2):
- MYD88 (MYD88 innate immune signal transduction adaptor): confidence 5, MedlinePlus
- CXCR4 (C-X-C motif chemokine receptor 4): confidence 5, MedlinePlus

Term: ICD10:C880
